Endothelial cell, Nucleus accumbens
Mus musculus, CellMarker 2.0

Cell Ontology: CL:0000115
Papers: Decoding molecular and cellular heterogeneity of mouse nucleus accumbens. Nature neuroscience 2021 (PMID 34663959)
Tissue: Nucleus accumbens
Condition: normal

Marker genes (1):
- Rgs5 (regulator of G-protein signaling 5): experiment (PMID 34663959)
